Organism: Homo sapiens
Source: GTRD 20.06 (part 2 of 6)
Method: at least one ChIP-seq meta-cluster of the factor in the promoter, -1000 to +100 bp from the transcription start site

Bound genes, continued:
CDKN1B, CDKN2AIP, CDKN2B, CDKN2C, CDKN2D, CDKN3, CDNF, CDO1, CDON, CDPF1, CDR2, CDR2-DT, CDRT15P3, CDS1, CDS2, CDT1, CDV3, CDYL, CDYL-AS1, CEACAM1, CEACAM16-AS1, CEACAM7, CEBPA, CEBPA-DT, CEBPB,
CEBPB-AS1, CEBPD, CEBPG, CEBPZ, CEBPZOS, CELF1, CELF3, CELF4, CELF6, CELSR1, CELSR3, CEMIP, CEMIP2, CEMP1, CENATAC, CENPA, CENPB, CENPBD1P, CENPC, CENPE, CENPF, CENPH, CENPI, CENPK, CENPL,
CENPM, CENPN, CENPO, CENPP, CENPQ, CENPS, CENPS-CORT, CENPT, CENPU, CENPW, CENPX, CEP104, CEP112, CEP120, CEP128, CEP131, CEP135, CEP152, CEP162, CEP164, CEP170, CEP170B, CEP19, CEP192, CEP192P1,
CEP20, CEP250, CEP290, CEP295, CEP295NL, CEP350, CEP41, CEP43, CEP44, CEP55, CEP57, CEP57L1, CEP63, CEP68, CEP70, CEP72, CEP76, CEP78, CEP83, CEP83-DT, CEP85, CEP85L, CEP89, CEP95, CEP97,
CERCAM, CERK, CERS4, CERS5, CERS6, CERT1, CES1, CES2, CES3, CES4A, CES5A, CETN2, CETN3, CETN3-AS1, CFAP119, CFAP126, CFAP184, CFAP20, CFAP20DC, CFAP210, CFAP221, CFAP263, CFAP276, CFAP298, CFAP298-TCP10L,
CFAP299, CFAP36, CFAP410, CFAP418, CFAP418-AS1, CFAP43, CFAP46, CFAP52, CFAP53, CFAP54, CFAP57, CFAP58, CFAP58-DT, CFAP61, CFAP65, CFAP65-AS1, CFAP68, CFAP69, CFAP74, CFAP95, CFAP95-DT, CFAP96, CFAP97, CFAP99, CFB,
CFD, CFDP1, CFI, CFL1, CFL1P1, CFL2, CFLAR, CFLAR-AS1, CGA, CGB1, CGB2, CGGBP1, CGN, CGNL1, CGRRF1, CHAC2, CHAF1A, CHAF1B, CHAMP1, CHCHD1, CHCHD2, CHCHD2P1, CHCHD3, CHCHD4, CHCHD5,
CHCHD6, CHCHD7, CHCT1, CHD1, CHD1L, CHD2, CHD3, CHD4, CHD6, CHD7, CHD8, CHD9, CHDH, CHEK1, CHEK2, CHERP, CHFR, CHGB, CHI3L2, CHIAP2, CHIC2, CHID1, CHILL1, CHIT1, CHKA,
CHKB, CHKB-DT, CHLSN, CHM, CHML, CHMP1A, CHMP1B, CHMP2A, CHMP2B, CHMP3, CHMP4A, CHMP4B, CHMP5, CHMP6, CHMP7, CHN1, CHN2, CHORDC1, CHP1, CHP2, CHPF, CHPF2, CHPT1, CHRAC1, CHRM1-AS1,
CHRNA2, CHRNA4, CHRNA7, CHRNB1, CHRND, CHRNE, CHROMR, CHST12, CHST13, CHST14, CHST15, CHST2, CHST7, CHSY1, CHTF18, CHTF8, CHTOP, CHUK, CHURC1, CHURC1-FNTB, CIAO1, CIAO2A, CIAO2B, CIAO3, CIAPIN1,
CIB1, CIB4, CIC, CIDEB, CIDEC, CIDECP1, CIITA, CILK1, CILP, CIMAP1C, CIMIP2B, CIMIP2C, CIMIP5, CIMIP6, CINP, CIP2A, CIPC, CIRBP, CIRSR, CISD1, CISD2, CISD3, CISH, CISTR, CIT,
CITED2, CITED4, CIZ1, CKAP2, CKAP2-DT, CKAP2L, CKAP5, CKB, CKLF, CKLF-CMTM1, CKMT2, CKMT2-AS1, CKS1B, CKS2, CLASP1, CLASP2, CLASRP, CLBA1, CLCC1, CLCF1, CLCN2, CLCN3, CLCN4, CLCN5, CLCN6,
CLCN7, CLDN1, CLDN10, CLDN10-AS1, CLDN12, CLDN14, CLDN14-AS1, CLDN15, CLDN16, CLDN19, CLDN23, CLDN3, CLDN4, CLDN6, CLDN7, CLDND1, CLDND2, CLEC12B, CLEC16A, CLGN, CLHC1, CLIC1, CLIC2, CLIC4, CLINT1,
CLIP1, CLIP4, CLK1, CLK2, CLK3, CLK4, CLMN, CLMP, CLN3, CLN5, CLN6, CLN8, CLN8-AS1, CLNS1A, CLOCK, CLP1, CLPB, CLPP, CLPTM1, CLPTM1L, CLPX, CLSPN, CLSTN1, CLSTN3, CLTA,
CLTB, CLTC, CLTCL1, CLU, CLUH, CLUHP3, CLUL1, CLYBL, CMAS, CMBL, CMC1, CMC2, CMC4, CMIP, CMPK1, CMPK2, CMTM3, CMTM4, CMTM6, CMTM8, CMTR1, CMTR2, CNBD2, CNBP, CNDP2,
CNEP1R1, CNGA1, CNGA4, CNIH1, CNIH2, CNIH3, CNIH4, CNKSR1, CNKSR3, CNN3, CNNM2, CNNM3, CNNM4, CNOT1, CNOT10, CNOT11, CNOT12, CNOT2, CNOT3, CNOT4, CNOT6, CNOT6L, CNOT7, CNOT8, CNOT9,
CNP, CNPPD1, CNPY1, CNPY2, CNPY3, CNPY4, CNST, CNTD1, CNTLN, CNTN2, CNTN3, CNTNAP1, CNTNAP2, CNTNAP5, CNTNAP5-DT, CNTRL, CNTROB, COA1, COA3, COA4, COA5, COA6, COA6-AS1, COA7, COA8,
COASY, COBLL1, COCH, COG1, COG2, COG3, COG4, COG5, COG6, COG7, COG8, COIL, COL16A1, COL17A1, COL18A1-AS2, COL1A1, COL21A1, COL22A1, COL27A1, COL2A1, COL4A3, COL4A5, COL4A6, COL6A4P1, COL9A2,
COL9A3, COLCA1, COLEC11, COLGALT1, COLGALT2, COMMD1, COMMD10, COMMD2, COMMD3, COMMD3-BMI1, COMMD4, COMMD5, COMMD6, COMMD7, COMMD8, COMMD9, COMT, COMTD1, COP1, COPA, COPB1, COPB2, COPB2-DT, COPE, COPG1,
COPS2, COPS3, COPS4, COPS5, COPS6, COPS7A, COPS7B, COPS8, COPS8-DT, COPS9, COPZ1, COPZ2, COQ10A, COQ10B, COQ2, COQ3, COQ4, COQ5, COQ6, COQ7, COQ7-DT, COQ8A, COQ8B, COQ9, CORO1A,
CORO1B, CORO1C, CORO2A, CORO6, CORO7, CORO7-PAM16, COSMOC, COTL1, COX10, COX10-DT, COX11, COX14, COX15, COX16, COX17, COX18, COX19, COX4I1, COX5A, COX5B, COX6A1, COX6B1, COX6B1P6, COX6CP7, COX7A2,
COX7A2L, COX7B, COX7C, COX8A, COXFA4, COXFA4L3, CP, CPA3, CPA5, CPAMD8, CPAP, CPB2, CPB2-AS1, CPD, CPE, CPEB2, CPEB2-DT, CPEB3, CPEB4, CPED1, CPLANE1, CPLANE2, CPLX2, CPN2, CPNE1,
CPNE2, CPNE3, CPNE6, CPNE7, CPNE8, CPOX, CPPED1, CPQ, CPS1, CPSF1, CPSF2, CPSF3, CPSF4, CPSF4L, CPSF6, CPSF7, CPT1B, CPT2, CPTP, CPVL, CR1L, CRABP2, CRACD, CRADD, CRAMP1,
CRAT, CRB2, CRBN, CRCP, CREB1, CREB3, CREB3L1, CREB3L2, CREB3L3, CREB3L4, CREB5, CREBBP, CREBL2, CREBRF, CREBZF, CREG1, CRELD1, CRELD2, CREM, CRHR1, CRIM1, CRIM1-DT, CRIP1, CRIP3, CRIPT,
CRISPLD1, CRISPLD2, CRK, CRKL, CRLF3, CRLS1, CRNKL1, CROCCP2, CROCCP3, CROT, CRPPA, CRPPA-AS1, CRTAM, CRTAP, CRTC1, CRTC2, CRTC3-AS1, CRY1, CRY2, CRYAB, CRYBB2P1, CRYBG1, CRYBG3, CRYGS, CRYM,
CRYZ, CRYZL1, CRYZL2P, CRYZL2P-SEC16B, CS, CSAD, CSAG1, CSAG4, CSDE1, CSE1L, CSE1L-DT, CSF1, CSF3, CSF3R, CSGALNACT1, CSGALNACT1-AS1, CSGALNACT2, CSGALNACT2-DT, CSH2, CSHL1, CSK, CSKMT, CSMD1, CSMD3, CSNK1A1,
CSNK1D, CSNK1E, CSNK1G1, CSNK1G2, CSNK1G3, CSNK2A1, CSNK2A2, CSNK2B, CSPP1, CSRNP1, CSRNP2, CSRP1, CSRP1-AS1, CSRP2, CST13P, CST3, CST5, CST9, CSTB, CSTF1, CSTF2, CSTF2T, CSTF3, CSTF3-DT, CSTPP1,
CT66, CT75, CTB-30L5.1, CTBP1, CTBP1-DT, CTBP2, CTBS, CTC1, CTCF, CTCFL, CTDNEP1, CTDP1, CTDP1-DT, CTDSP1, CTDSP2, CTDSPL2, CTF1, CTH, CTHRC1, CTIF, CTNNA1, CTNNA1-AS1, CTNNAL1, CTNNB1, CTNNBIP1,
CTNNBL1, CTNND1, CTNS, CTPS1, CTR9, CTRB1, CTSA, CTSB, CTSC, CTSD, CTSH, CTSV, CTSZ, CTTN, CTTNBP2, CTTNBP2NL, CTU1, CTU2, CTXN2, CUEDC1, CUEDC2, CUL1, CUL2, CUL3, CUL4A,
CUL4B, CUL5, CUL7, CUL9, CUTA, CUX1, CWC15, CWC22, CWC25, CWC27, CWF19L1, CWF19L2, CXADR, CXCL12, CXCL16, CXCL17, CXCL2, CXorf38, CXorf58, CXXC1, CXXC4, CXXC4-AS1, CXXC5, CYB561, CYB561A3,
CYB561D1, CYB561D2, CYB5A, CYB5B, CYB5D1, CYB5D2, CYB5R1, CYB5R4, CYB5R5, CYBA, CYBC1, CYC1, CYCS, CYFIP2, CYGB, CYLD, CYMP-AS1, CYP17A1, CYP17A1-AS1, CYP19A1, CYP1A1, CYP1B1-AS1, CYP20A1, CYP26B1, CYP27A1,
CYP2D6, CYP2E1, CYP2R1, CYP2U1, CYP39A1, CYP3A43, CYP46A1, CYP4F12, CYP4F2, CYP4F3, CYP4V2, CYP51A1, CYP51A1-AS1, CYP7A1, CYP8B1, CYREN, CYRIB, CYSRT1, CYSTM1, CYTH1, CYTH2, CYTH4, CYTOR, CZIB, CZIB-DT,
D2HGDH, DAAM1, DAB1, DAB2, DAB2IP, DACH2, DACT3, DACT3-AS1, DAD1, DAG1, DAGLA, DAGLB, DALRD3, DANCR, DAND5, DAP, DAP-DT, DAP3, DAPK1, DAPK2, DAPK3, DARS1, DARS1-AS1, DARS2, DAXX,
DAZAP1, DAZAP2, DBF4, DBF4B, DBI, DBIL5P, DBNDD1, DBNDD2, DBNL, DBP, DBR1, DBT, DCAF1, DCAF11, DCAF12, DCAF13, DCAF15, DCAF16, DCAF17, DCAF4, DCAF5, DCAF6, DCAF7, DCAF8, DCAKD,
DCBLD1, DCBLD2, DCDC1, DCDC2, DCHS2, DCK, DCLRE1A, DCLRE1C, DCP1A, DCP2, DCPH1, DCTD, DCTN1, DCTN2, DCTN3, DCTN4, DCTN5, DCTN6, DCTN6-DT, DCTPP1, DCUN1D1, DCUN1D2, DCUN1D3, DCUN1D4, DCUN1D5,
DCXR, DCXR-DT, DDA1, DDAH1, DDB1, DDB2, DDC, DDHD1, DDHD1-DT, DDHD2, DDI2, DDIAS, DDIT3, DDIT4, DDIT4-AS1, DDO, DDOST, DDR1, DDRGK1, DDX1, DDX10, DDX11, DDX11-AS1, DDX11L10, DDX11L5,
DDX17, DDX18, DDX19A, DDX19A-DT, DDX19B, DDX21, DDX23, DDX24, DDX25, DDX27, DDX31, DDX39A, DDX39B, DDX39B-AS1, DDX3X, DDX3Y, DDX41, DDX42, DDX46, DDX47, DDX49, DDX5, DDX50, DDX51, DDX52,
DDX53, DDX54, DDX55, DDX56, DDX59, DDX59-AS1, DDX6, DDX60L, DEAF1, DECR1, DECR2, DEDD, DEDD2, DEF6, DEF8, DEFB1, DEFB121, DEGS1, DEK, DELE1, DEMA1, DENND10, DENND1A, DENND1B, DENND1C,
DENND2B, DENND2C, DENND3, DENND3-AS1, DENND4A, DENND4B, DENND4C, DENND5A, DENND5B, DENND5B-AS1, DENND6A, DENND6A-DT, DENND6B, DENR, DEPDC1, DEPDC1B, DEPDC4, DEPDC5, DEPDC7, DEPP1, DEPTOR, DERA, DERL1, DERL2, DESI1,
DESI2, DET1, DEXI, DFFA, DFFB, DGAT1, DGAT2, DGAT2-DT, DGCR10, DGCR2, DGCR6L, DGCR8, DGKA, DGKD, DGKI, DGKK, DGKQ, DGKZ, DGLUCY, DGUOK, DHCR24, DHCR7, DHCR7-DT, DHDDS, DHDH,
DHFR, DHFR2, DHH-AS1, DHODH, DHPS, DHRS1, DHRS11, DHRS12, DHRS13, DHRS2, DHRS3, DHRS4, DHRS4-AS1, DHRS4L2, DHRS7, DHRS7B, DHTKD1, DHX15, DHX16, DHX29, DHX30, DHX32, DHX33, DHX34, DHX35,
DHX36, DHX37, DHX38, DHX40, DHX57, DHX58, DHX8, DHX9, DIABLO, DIAPH1, DIAPH1-AS1, DIAPH3, DICER1, DICER1-AS1, DIDO1, DIMT1, DIO1, DIO2, DIP2A, DIP2B, DIP2C, DIP2C-AS1, DIPK2A, DIRC3, DIS3,
DIS3L2, DISC1, DISP1, DISP3, DIXDC1, DKKL1, DLAT, DLC1, DLD, DLEU2, DLG1, DLG1-AS1, DLG2, DLG3, DLG4, DLG5, DLGAP1-AS6, DLGAP4, DLGAP4-AS1, DLGAP5, DLK2, DLL1, DLL3, DLL4, DLST,
DLX1, DLX2, DLX2-DT, DLX4, DLX6, DMAC2, DMAC2L, DMAP1, DMGDH, DMKN, DMPK, DMRT2, DMTF1, DMTF1-AS1, DMTN, DMWD, DMXL1, DMXL2, DNA2, DNAAF1, DNAAF10, DNAAF11, DNAAF19, DNAAF2, DNAAF3,
DNAAF4, DNAAF4-CCPG1, DNAAF5, DNAAF6, DNAAF8, DNAAF9, DNAH11, DNAH14, DNAH2, DNAH3, DNAH6, DNAH7, DNAH9, DNAI1, DNAI3, DNAI4, DNAI7, DNAJA1, DNAJA2, DNAJA2-DT, DNAJA3, DNAJB1, DNAJB11, DNAJB12, DNAJB13,
DNAJB14, DNAJB2, DNAJB4, DNAJB5, DNAJB5-DT, DNAJB6, DNAJB8, DNAJB9, DNAJC1, DNAJC11, DNAJC12, DNAJC14, DNAJC16, DNAJC17, DNAJC18, DNAJC19, DNAJC2, DNAJC24, DNAJC25, DNAJC25-GNG10, DNAJC27, DNAJC27-AS1, DNAJC28, DNAJC3, DNAJC3-DT,
DNAJC30, DNAJC4, DNAJC5, DNAJC7, DNAJC8, DNAJC9, DNAJC9-AS1, DNAL1, DNAL4, DNALI1, DNASE1, DNASE1L1, DNASE2, DNER, DNLZ, DNM1, DNM1L, DNM2, DNM3, DNMBP, DNMT1, DNMT3A, DNMT3B, DNPEP, DNPEP-AS1,
DNPH1, DNTTIP1, DNTTIP2, DOC2A, DOC2B, DOCK1, DOCK4, DOCK5, DOCK6, DOCK7, DOCK7-DT, DOCK8, DOHH, DOK1, DOK4, DOK6, DOK7, DOLK, DOLPP1, DONSON, DOP1A, DOP1B, DORIP1, DOT1L, DPAGT1,
DPCD, DPEP1, DPF1, DPF3, DPH1, DPH2, DPH3, DPH5, DPH5-DT, DPH6, DPH6-DT, DPH7, DPM1, DPM2, DPM3, DPP3, DPP4, DPP8, DPP9, DPY19L1, DPY19L3, DPY19L3-DT, DPY19L4, DPY30, DPYD,
DPYSL2, DPYSL3, DQX1, DR1, DRAM1, DRAP1, DRC10, DRC12, DRC2, DRC3, DRC4, DRC5, DRC7, DRC8, DRC9, DRD2, DRD3, DRG1, DRG2, DROSHA, DSC2, DSCAML1, DSCC1, DSCR4, DSCR8,
DSCR9, DSE, DSEL, DSEL-AS1, DSG1-AS1, DSG2, DSN1, DSP, DSP-AS1, DST, DSTN, DSTYK, DTD1, DTD2, DTL, DTNA, DTNBP1, DTWD1, DTWD2, DTX3L, DTX4, DTYMK, DUS1L, DUS2, DUS3L,
DUS4L, DUSP1, DUSP10, DUSP11, DUSP12, DUSP13B, DUSP14, DUSP16, DUSP18, DUSP19, DUSP22, DUSP23, DUSP28, DUSP3, DUSP4, DUSP5, DUSP6, DUSP7, DUSP8, DUSP9, DUT, DVL1, DVL2, DVL3, DXO,
DYM, DYNC1H1, DYNC1I2, DYNC1LI1, DYNC1LI2, DYNC1LI2-DT, DYNC2H1, DYNC2I1, DYNC2I2, DYNC2LI1, DYNLL1, DYNLL2, DYNLL2-DT, DYNLRB1, DYNLRB2, DYNLT1, DYNLT2, DYNLT2B, DYNLT3, DYNLT4, DYRK1A, DYRK2, DYRK3, DYRK4, DZANK1,
DZIP1, DZIP1L, DZIP3, E2F1, E2F2, E2F3, E2F4, E2F5, E2F6, E2F7, E2F8, E4F1, EAF1, EAF2, EAPP, EARS2, EBAG9, EBF1, EBF4, EBI3, EBLN3P, EBNA1BP2, EBP, EBPL, ECD,
ECE1, ECE2, ECH1, ECHDC1, ECHDC2, ECI1, ECI2, ECPAS, ECT2, EDA, EDA2R, EDC3, EDC4, EDEM1, EDEM2, EDEM3, EDF1, EDN1, EDRF1, EDRF1-DT, EEA1, EED, EEF1A1, EEF1A1P23, EEF1A1P45,
EEF1AKMT1, EEF1AKMT2, EEF1AKMT3, EEF1B2, EEF1D, EEF1E1, EEF1G, EEF2, EEF2K, EEF2KMT, EEFSEC, EEIG1, EEIG2, EEPD1, EFCAB10, EFCAB11, EFCAB12, EFCAB13, EFCAB14, EFCAB14-AS1, EFCAB5, EFCAB7, EFEMP2, EFHB, EFHC1,
EFHD1, EFHD2, EFL1, EFNA1, EFNA2, EFNA3, EFNA4, EFNA4-EFNA3, EFNB1, EFNB2, EFR3A, EFR3B, EFTUD2, EGFL7, EGFR-AS1, EGLN2, EGLN3, EGOT, EGR1, EGR2, EGR3, EGR4, EHBP1, EHBP1L1, EHD1,
EHD2, EHD4, EHHADH, EHMT1, EHMT2, EI24, EID1, EID2, EID2B, EIF1, EIF1AD, EIF1AX, EIF1AY, EIF1B, EIF1P4, EIF2A, EIF2AK1, EIF2AK2, EIF2AK3, EIF2AK3-DT, EIF2AK4, EIF2B1, EIF2B2, EIF2B3, EIF2B4,
EIF2B5, EIF2D, EIF2S1, EIF2S2, EIF2S3, EIF3A, EIF3B, EIF3D, EIF3E, EIF3F, EIF3G, EIF3H, EIF3I, EIF3J, EIF3J-DT, EIF3K, EIF3L, EIF3M, EIF4A1, EIF4A2, EIF4A3, EIF4B, EIF4E, EIF4E1B, EIF4E2,
EIF4EBP1, EIF4EBP2, EIF4EBP3, EIF4ENIF1, EIF4G1, EIF4G2, EIF4G3, EIF4H, EIF5, EIF5A, EIF5A2, EIF5B, EIF6, EIPR1, ELAC1, ELAC2, ELANE, ELAPOR1, ELAPOR2, ELAVL1, ELF1, ELF2, ELF3, ELF5, ELFN1,
ELFN1-AS1, ELK1, ELK3, ELK4, ELL, ELL2, ELL3, ELMO1, ELMO2, ELMOD2, ELMOD3, ELN, ELN-AS1, ELOA, ELOA-AS1, ELOB, ELOC, ELOF1, ELOVL1, ELOVL2-AS1, ELOVL3, ELOVL5, ELOVL6, ELOVL7, ELP1,
ELP2, ELP3, ELP4, ELP5, ELP6, EMBP1, EMC1, EMC1-AS1, EMC10, EMC2, EMC3, EMC4, EMC7, EMC8, EMC9, EMD, EME1, EME2, EMG1, EMG1-1, EMID1, EMILIN2, EML1, EML2, EML2-AS1,
EML3, EML4, EML6, EMP2, EMSY, EMSY-DT, EMX1, ENAH, ENC1, ENDOD1, ENDOG, ENDOV, ENGASE, ENKD1, ENKUR, ENO1, ENO1-AS1, ENO2, ENO3, ENOPH1, ENOX2, ENPP1, ENPP3, ENPP7, ENSA,
ENSG00000004866, ENSG00000064489, ENSG00000100101, ENSG00000105793, ENSG00000105889, ENSG00000111671, ENSG00000111780, ENSG00000111850, ENSG00000115239, ENSG00000116957, ENSG00000119812, ENSG00000120341, ENSG00000120709, ENSG00000124224, ENSG00000124593, ENSG00000130703, ENSG00000132204, ENSG00000133961, ENSG00000139323, ENSG00000140650, ENSG00000141858, ENSG00000141979, ENSG00000142539, ENSG00000144455, ENSG00000144785,
ENSG00000145075, ENSG00000145979, ENSG00000148362, ENSG00000149557, ENSG00000151327, ENSG00000152926, ENSG00000154874, ENSG00000156273, ENSG00000158169, ENSG00000159216, ENSG00000159239, ENSG00000159247, ENSG00000162840, ENSG00000163156, ENSG00000163602, ENSG00000164053, ENSG00000165121, ENSG00000166272, ENSG00000166848, ENSG00000167774, ENSG00000167807, ENSG00000168746, ENSG00000168852, ENSG00000169093, ENSG00000170919,
ENSG00000171570, ENSG00000172014, ENSG00000173366, ENSG00000174840, ENSG00000175170, ENSG00000176124, ENSG00000176222, ENSG00000176654, ENSG00000176700, ENSG00000176912, ENSG00000177337, ENSG00000177418, ENSG00000177738, ENSG00000178636, ENSG00000178836, ENSG00000178882, ENSG00000179141, ENSG00000179362, ENSG00000180071, ENSG00000180189, ENSG00000180385, ENSG00000181135, ENSG00000181222, ENSG00000182057, ENSG00000182621,
ENSG00000182912, ENSG00000183308, ENSG00000183586, ENSG00000183674, ENSG00000184220, ENSG00000184414, ENSG00000185168, ENSG00000186184, ENSG00000186301, ENSG00000186369, ENSG00000186448, ENSG00000186854, ENSG00000187534, ENSG00000187812, ENSG00000188002, ENSG00000188185, ENSG00000188223, ENSG00000196096, ENSG00000196295, ENSG00000196301, ENSG00000196605, ENSG00000196741, ENSG00000196826, ENSG00000196951, ENSG00000197099,
ENSG00000197536, ENSG00000197670, ENSG00000197912, ENSG00000197943, ENSG00000198106, ENSG00000198211, ENSG00000198948, ENSG00000200084, ENSG00000202360, ENSG00000203321, ENSG00000203441, ENSG00000203497, ENSG00000203546, ENSG00000203761, ENSG00000203804, ENSG00000204055, ENSG00000204060, ENSG00000204685, ENSG00000204709, ENSG00000204860, ENSG00000204872, ENSG00000205361, ENSG00000205464, ENSG00000205534, ENSG00000205794,
ENSG00000205976, ENSG00000206145, ENSG00000206417, ENSG00000206828, ENSG00000212127, ENSG00000212978, ENSG00000213160, ENSG00000213172, ENSG00000213204, ENSG00000213228, ENSG00000213234, ENSG00000213297, ENSG00000213486, ENSG00000213888, ENSG00000213904, ENSG00000213946, ENSG00000213999, ENSG00000214045, ENSG00000214106, ENSG00000214145, ENSG00000214189, ENSG00000214265, ENSG00000214347, ENSG00000214369, ENSG00000214439,
ENSG00000214646, ENSG00000214796, ENSG00000214826, ENSG00000214900, ENSG00000214999, ENSG00000215006, ENSG00000215067, ENSG00000215086, ENSG00000215105, ENSG00000215110, ENSG00000215154, ENSG00000215158, ENSG00000215177, ENSG00000215447, ENSG00000215464, ENSG00000215483, ENSG00000215790, ENSG00000215838, ENSG00000215878, ENSG00000216331, ENSG00000216519, ENSG00000216523, ENSG00000216621, ENSG00000216775, ENSG00000217094,
ENSG00000217801, ENSG00000218175, ENSG00000218363, ENSG00000218617, ENSG00000218902, ENSG00000219375, ENSG00000220378, ENSG00000220412, ENSG00000220804, ENSG00000220949, ENSG00000221990, ENSG00000223349, ENSG00000223398, ENSG00000223458, ENSG00000223473, ENSG00000223478, ENSG00000223508, ENSG00000223546, ENSG00000223635, ENSG00000223653, ENSG00000223716, ENSG00000223725, ENSG00000223734, ENSG00000223741, ENSG00000223745,
ENSG00000223768, ENSG00000223797, ENSG00000223799, ENSG00000223935, ENSG00000224001, ENSG00000224032, ENSG00000224043, ENSG00000224063, ENSG00000224080, ENSG00000224086, ENSG00000224093, ENSG00000224157, ENSG00000224277, ENSG00000224301, ENSG00000224311, ENSG00000224321, ENSG00000224358, ENSG00000224366, ENSG00000224412, ENSG00000224441, ENSG00000224467, ENSG00000224505, ENSG00000224579, ENSG00000224616, ENSG00000224647,
ENSG00000224680, ENSG00000224786, ENSG00000224826, ENSG00000224897, ENSG00000224916, ENSG00000224988, ENSG00000225046, ENSG00000225076, ENSG00000225138, ENSG00000225173, ENSG00000225205, ENSG00000225259, ENSG00000225292, ENSG00000225302, ENSG00000225442, ENSG00000225446, ENSG00000225506, ENSG00000225511, ENSG00000225513, ENSG00000225640, ENSG00000225650, ENSG00000225727, ENSG00000225728, ENSG00000225760, ENSG00000225806,
ENSG00000225807, ENSG00000225813, ENSG00000225880, ENSG00000225969, ENSG00000225975, ENSG00000226200, ENSG00000226212, ENSG00000226239, ENSG00000226242, ENSG00000226314, ENSG00000226330, ENSG00000226355, ENSG00000226419, ENSG00000226510, ENSG00000226580, ENSG00000226747, ENSG00000226756, ENSG00000226803, ENSG00000226819, ENSG00000226853, ENSG00000226864, ENSG00000226900, ENSG00000226912, ENSG00000226933, ENSG00000226944,
ENSG00000226954, ENSG00000226968, ENSG00000227014, ENSG00000227028, ENSG00000227036, ENSG00000227038, ENSG00000227110, ENSG00000227163, ENSG00000227198, ENSG00000227236, ENSG00000227262, ENSG00000227271, ENSG00000227370, ENSG00000227398, ENSG00000227482, ENSG00000227492, ENSG00000227540, ENSG00000227543, ENSG00000227589, ENSG00000227634, ENSG00000227671, ENSG00000227702, ENSG00000227722, ENSG00000227755, ENSG00000227775,
ENSG00000227790, ENSG00000227907, ENSG00000227910, ENSG00000227946, ENSG00000228002, ENSG00000228015, ENSG00000228065, ENSG00000228144, ENSG00000228146, ENSG00000228175, ENSG00000228201, ENSG00000228242, ENSG00000228265, ENSG00000228274, ENSG00000228275, ENSG00000228288, ENSG00000228293, ENSG00000228323, ENSG00000228327, ENSG00000228350, ENSG00000228404, ENSG00000228432, ENSG00000228485, ENSG00000228506, ENSG00000228547,
ENSG00000228616, ENSG00000228624, ENSG00000228737, ENSG00000228750, ENSG00000228782, ENSG00000228791, ENSG00000228801, ENSG00000228816, ENSG00000228823, ENSG00000228835, ENSG00000228839, ENSG00000228903, ENSG00000228933, ENSG00000229048, ENSG00000229112, ENSG00000229143, ENSG00000229155, ENSG00000229167, ENSG00000229204, ENSG00000229291, ENSG00000229365, ENSG00000229388, ENSG00000229421, ENSG00000229498, ENSG00000229539,
ENSG00000229582, ENSG00000229590, ENSG00000229599, ENSG00000229609, ENSG00000229666, ENSG00000229715, ENSG00000229766, ENSG00000229922, ENSG00000229931, ENSG00000229970, ENSG00000230021, ENSG00000230091, ENSG00000230124, ENSG00000230185, ENSG00000230201, ENSG00000230216, ENSG00000230258, ENSG00000230310, ENSG00000230337, ENSG00000230400, ENSG00000230438, ENSG00000230501, ENSG00000230515, ENSG00000230530, ENSG00000230570,
ENSG00000230641, ENSG00000230647, ENSG00000230658, ENSG00000230695, ENSG00000230710, ENSG00000230731, ENSG00000230866, ENSG00000230899, ENSG00000230952, ENSG00000230955, ENSG00000231113, ENSG00000231154, ENSG00000231170, ENSG00000231188, ENSG00000231294, ENSG00000231304, ENSG00000231424, ENSG00000231467, ENSG00000231471, ENSG00000231529, ENSG00000231547, ENSG00000231584, ENSG00000231703, ENSG00000231770, ENSG00000231793,
ENSG00000231808, ENSG00000231840, ENSG00000231856, ENSG00000231881, ENSG00000231909, ENSG00000231988, ENSG00000231991, ENSG00000232022, ENSG00000232063, ENSG00000232065, ENSG00000232098, ENSG00000232104, ENSG00000232118, ENSG00000232202, ENSG00000232208, ENSG00000232412, ENSG00000232445, ENSG00000232504, ENSG00000232725, ENSG00000232874, ENSG00000232909, ENSG00000232912, ENSG00000232983, ENSG00000233038, ENSG00000233044,
ENSG00000233058, ENSG00000233098, ENSG00000233099, ENSG00000233170, ENSG00000233203, ENSG00000233246, ENSG00000233255, ENSG00000233396, ENSG00000233437, ENSG00000233483, ENSG00000233487, ENSG00000233492, ENSG00000233509, ENSG00000233529, ENSG00000233780, ENSG00000233797, ENSG00000233806, ENSG00000233825, ENSG00000233975, ENSG00000233998, ENSG00000234233, ENSG00000234279, ENSG00000234350, ENSG00000234393, ENSG00000234494,
ENSG00000234509, ENSG00000234535, ENSG00000234678, ENSG00000234688, ENSG00000234690, ENSG00000234816, ENSG00000234832, ENSG00000234928, ENSG00000235010, ENSG00000235044, ENSG00000235084, ENSG00000235159, ENSG00000235200, ENSG00000235214, ENSG00000235280, ENSG00000235308, ENSG00000235354, ENSG00000235494, ENSG00000235645, ENSG00000235663, ENSG00000235665, ENSG00000235790, ENSG00000235910, ENSG00000235944, ENSG00000235945,
ENSG00000236008, ENSG00000236021, ENSG00000236053, ENSG00000236107, ENSG00000236153, ENSG00000236200, ENSG00000236255, ENSG00000236269, ENSG00000236307, ENSG00000236318, ENSG00000236347, ENSG00000236352, ENSG00000236405, ENSG00000236505, ENSG00000236514, ENSG00000236519, ENSG00000236527, ENSG00000236555, ENSG00000236591, ENSG00000236617, ENSG00000236751, ENSG00000236816, ENSG00000236848, ENSG00000237021, ENSG00000237054,
ENSG00000237126, ENSG00000237166, ENSG00000237193, ENSG00000237276, ENSG00000237298, ENSG00000237301, ENSG00000237352, ENSG00000237436, ENSG00000237494, ENSG00000237601, ENSG00000237637, ENSG00000237643, ENSG00000237655, ENSG00000237753, ENSG00000237775, ENSG00000237799, ENSG00000237831, ENSG00000237854, ENSG00000237864, ENSG00000237879, ENSG00000237939, ENSG00000237945, ENSG00000238045, ENSG00000238058, ENSG00000238123,
ENSG00000238132, ENSG00000238150, ENSG00000238164, ENSG00000238166, ENSG00000238221, ENSG00000238279, ENSG00000238287, ENSG00000238290, ENSG00000238344, ENSG00000239445, ENSG00000239523, ENSG00000239719, ENSG00000239828, ENSG00000239899, ENSG00000239944, ENSG00000239969, ENSG00000239985, ENSG00000240050, ENSG00000240216, ENSG00000240429, ENSG00000240790, ENSG00000240992, ENSG00000241146, ENSG00000242073, ENSG00000242136,
ENSG00000242154, ENSG00000242198, ENSG00000242337, ENSG00000242507, ENSG00000242797, ENSG00000243024, ENSG00000243243, ENSG00000243479, ENSG00000243491, ENSG00000243832, ENSG00000244036, ENSG00000244065, ENSG00000244167, ENSG00000244239, ENSG00000244255, ENSG00000244300, ENSG00000244513, ENSG00000244573, ENSG00000244619, ENSG00000244627, ENSG00000244879, ENSG00000245059, ENSG00000245281, ENSG00000245322, ENSG00000245468,
ENSG00000245552, ENSG00000245694, ENSG00000245750, ENSG00000245768, ENSG00000245904, ENSG00000245910, ENSG00000245958, ENSG00000246250, ENSG00000246263, ENSG00000246334, ENSG00000246560, ENSG00000246877, ENSG00000246889, ENSG00000246982, ENSG00000247199, ENSG00000247317, ENSG00000247324, ENSG00000247570, ENSG00000247699, ENSG00000247735, ENSG00000247844, ENSG00000248092, ENSG00000248101, ENSG00000248121, ENSG00000248161,
ENSG00000248227, ENSG00000248275, ENSG00000248278, ENSG00000248461, ENSG00000248503, ENSG00000248717, ENSG00000248740, ENSG00000248821, ENSG00000248925, ENSG00000248993, ENSG00000249069, ENSG00000249096, ENSG00000249141, ENSG00000249216, ENSG00000249240, ENSG00000249378, ENSG00000249406, ENSG00000249407, ENSG00000249494, ENSG00000249540, ENSG00000249572, ENSG00000249650, ENSG00000249661, ENSG00000249673, ENSG00000249740,
ENSG00000249746, ENSG00000249773, ENSG00000249846, ENSG00000249898, ENSG00000249967, ENSG00000250061, ENSG00000250195, ENSG00000250222, ENSG00000250244, ENSG00000250264, ENSG00000250282, ENSG00000250299, ENSG00000250362, ENSG00000250508, ENSG00000250519, ENSG00000250622, ENSG00000250634, ENSG00000250636, ENSG00000250644, ENSG00000250666, ENSG00000250678, ENSG00000250910, ENSG00000250938, ENSG00000251003, ENSG00000251015,
ENSG00000251118, ENSG00000251131, ENSG00000251151, ENSG00000251164, ENSG00000251184, ENSG00000251298, ENSG00000251357, ENSG00000251396, ENSG00000251445, ENSG00000251461, ENSG00000251516, ENSG00000251537, ENSG00000251550, ENSG00000251569, ENSG00000251583, ENSG00000251675, ENSG00000251680, ENSG00000251685, ENSG00000252139, ENSG00000252192, ENSG00000252200, ENSG00000252211, ENSG00000253047, ENSG00000253133, ENSG00000253172,
ENSG00000253196, ENSG00000253227, ENSG00000253257, ENSG00000253320, ENSG00000253330, ENSG00000253390, ENSG00000253410, ENSG00000253428, ENSG00000253445, ENSG00000253477, ENSG00000253535, ENSG00000253543, ENSG00000253549, ENSG00000253552, ENSG00000253582, ENSG00000253603, ENSG00000253618, ENSG00000253633, ENSG00000253666, ENSG00000253669, ENSG00000253695, ENSG00000253819, ENSG00000253821, ENSG00000253852, ENSG00000253865,
ENSG00000253882, ENSG00000253917, ENSG00000253981, ENSG00000254233, ENSG00000254275, ENSG00000254427, ENSG00000254483, ENSG00000254497, ENSG00000254518, ENSG00000254553, ENSG00000254554, ENSG00000254610, ENSG00000254635, ENSG00000254678, ENSG00000254692, ENSG00000254699, ENSG00000254732, ENSG00000254762, ENSG00000254791, ENSG00000254842, ENSG00000254853, ENSG00000254854, ENSG00000254860, ENSG00000254893, ENSG00000254929,
ENSG00000254973, ENSG00000254979, ENSG00000255045, ENSG00000255054, ENSG00000255073, ENSG00000255104, ENSG00000255121, ENSG00000255136, ENSG00000255139, ENSG00000255144, ENSG00000255145, ENSG00000255182, ENSG00000255198, ENSG00000255234, ENSG00000255236, ENSG00000255254, ENSG00000255267, ENSG00000255292, ENSG00000255339, ENSG00000255401, ENSG00000255427, ENSG00000255432, ENSG00000255439, ENSG00000255507, ENSG00000255508

Factor: ATF1 (activating transcription factor 1)
